Duck hepatitis B virus strain China: curated Gene Ontology annotations
Source: UniProt-GOA
Evidence codes: ISS sequence or structural similarity

host cell cytoplasm (cellular component, GO:0030430)
- C (Capsid protein): located in, ISS
